spermine catabolic process
Rattus norvegicus, Gene Ontology annotations

The chemical reactions and pathways resulting in the breakdown of spermine, a polybasic amine found in human sperm, in ribosomes and in some viruses and involved in nucleic acid packaging.

Identifier: GO:0046208
Synonyms: spermine breakdown; spermine catabolism; spermine degradation
Parent terms: is a polyamine catabolic process; is a spermine metabolic process
Aspect: biological process
Evidence codes: IDA direct assay; IEA electronic annotation; ISO sequence orthology

Genes annotated directly (2):
- Paox (polyamine oxidase): involved in, IDA PMID:7560898; IEA; ISO
- Smox (spermine oxidase): acts upstream of or within, ISO | involved in, IDA PMID:15541750; ISO
